# PMC6547541-13059 2019 1713 MOESM2 ESM.xlsx-Clo UP-Unnamed 28

Organism: Homo sapiens
Source: Enrichr library Rummagene signatures
Set type: gene sets mined from supplementary tables of open-access papers
Resource: https://rummagene.com/

Labelled up (25):
- TTPA (alpha tocopherol transfer protein)
- RAB38 (RAB38, member RAS oncogene family)
- USP2 (ubiquitin specific peptidase 2)
- PSD (pleckstrin and Sec7 domain containing)
- RGS11 (regulator of G protein signaling 11)
- TXK (TXK tyrosine kinase)
- VTA1 (vesicle trafficking 1)
- RIC3 (RIC3 acetylcholine receptor chaperone)
- ZFYVE21 (zinc finger FYVE-type containing 21)
- ZKSCAN4 (zinc finger with KRAB and SCAN domains 4)
- TNK2 (tyrosine kinase non receptor 2)
- SH2D3C (SH2 domain containing 3C)
- SOBP (sine oculis binding protein homolog)
- TNF (tumor necrosis factor)
- SV2A (synaptic vesicle glycoprotein 2A)
- ZKSCAN3 (zinc finger with KRAB and SCAN domains 3)
- SOX4 (SRY-box transcription factor 4)
- SLC25A5 (solute carrier family 25 member 5)
- XYLT2 (xylosyltransferase 2)
- TMEM63C (transmembrane protein 63C)
- CARMIL2 (capping protein regulator and myosin 1 linker 2)
- RIMBP2 (RIMS binding protein 2)
- SLC12A5 (solute carrier family 12 member 5)
- PRKD1 (protein kinase D1)
- VEGFB (vascular endothelial growth factor B)

Study: PMC6547541
